Organism: Mus musculus
Source: RegNetwork

Targets (71):
Npr1 Itpa Adcy4 Adcy1 Snapc1 Lzts1 Entpd2 Adcy5 Entpd8 Zbtb39 Gucy2e Zbtb3 Ctps1 Gch1 Polr3h Mocs1 Adcy6 Ssb Gucy1b2 Polr3b Pnpt1 Nme4 Nudt2 Brf1 Adcy3
Gtf3c1 Snapc2 Polr3g Adcy8 Tbp Nme5 Gucy2c Polr3d Adcy7 Pklr Nme6 Ntpcr Pkm Nme1 Polr3f Gucy1a2 Gucy1a1 Npr2 Polr2l Polr2f Polr1c Gtf3c3 Brf2 Gucy2f Gtf3c4
Polr2h Snapc3 Entpd3 Adcy9 Nfib Nme3 Nme2 Polr2k Ak3 Adcy10 Gucy2d Entpd1 Zfp143 Polr3a Gucy1b1 Ctps2 Bdp1 Nme7 Polr2e Polr3k Adcy2

Regulator: Polr3e (polymerase (RNA) III (DNA directed) polypeptide E)
